cpne1
Homo sapiens, Harmonizome dataset GeneRIF Biological Term Annotations

copine I. Calcium-dependent membrane-binding proteins may regulate molecular events at the interface of the cell membrane and cytoplasm. This gene encodes a calcium-dependent protein that also contains two N-terminal type II C2 domains and an integrin A domain-like sequence in the C-terminus. However, the encoded protein does not contain a predicted signal sequence or transmembrane domains. This protein has a broad tissue distribution and it may function in membrane trafficking. This gene and the gene for RNA binding motif protein 12 overlap at map location 20q11.21. Alternate splicing results in multiple transcript variants encoding different proteins. [provided by RefSeq, Aug 2008] (NCBI Entrez Gene Database, 8904)

Set type: biological term
Association: gene-biological term associations from literature-supported statements describing functions of genes
Measurement: association by literature curation

Genes (2):
- CPNE1 (copine 1)
- RBM12 (RNA binding motif protein 12)
